Organism: Homo sapiens
Source: Gene Ontology annotations
Aspect: molecular function
Evidence codes: IBA biological aspect of ancestor; IDA direct assay; IEA electronic annotation; NAS non-traceable author statement; TAS traceable author statement

Genes annotated directly (2):
- PNKP: enables, IDA PMID:10446192; IDA PMID:10446193; TAS; IEA; 1 more
- APTX (aprataxin): enables, IDA PMID:17519253

Complexes and other annotated entities (1):
- XRCC1 DNA repair complex: enables, NAS PMID:33087283

GO term: polynucleotide 3'-phosphatase activity
Catalysis of the reaction: a 3'end (2'-deoxyribonucleotide 3'-phosphate)-DNA + H2O = a 3'-end 2'-deoxyribonucleotide-DNA + phosphate.
Identifier: GO:0046403
Parent terms: is a phosphatase activity
